Programmed cell death protein 2 (PD-2)
Therapeutic Target Database, clinical trial target

Gene: PDCD2
Synonyms: Zinc finger protein Rp8; Zinc finger protein Rp-8; Zinc finger MYND domaincontaining protein 7; Zinc finger MYND domain-containing protein 7; ZMYND7; RP8
Function: May play an important role in cell death and/or in regulation of cell proliferation. May be a DNA-binding protein with a regulatory function.

Drugs by highest clinical status
Phase 1: RHIgM12B7
